Transcription factor: ZNF468 (zinc finger protein 468)
Species: Homo sapiens
Database: ChEA3 tissue library, liver
Content: genes co-expressed with the factor in samples of this tissue

Co-expressed genes (300):
ZNF28, ZNF816, ZNF702P, ZNF701, ZNF600, OVOL1, ZNF614, MAP9, ZNF649, ZNF813, CTD-2331H12.8, SPTLC1, B4GALT4, ZNF525, ZNF880, ZNF613, ZNF845, LRRC1, SLC25A24, ZNF321P, ENOPH1, UBE2Q2, CDS1, ZNF765, TMEM41A,
ZNF611, SMIM10L2A, PUDP, TIMM10B, NCBP2, TUBA1C, POLR2B, DHX32, RCN2, RAB3D, BAK1, ZNF93, TMC7, ARID3B, SMAP1, STX3, ZNF607, SPIN4, ZNF14, ZNF415, AACS, ZNF90, ESRP1, SPINT2, FAM219B,
RALGPS1, ZNF286A, RCAN3, ZNF416, LGALS3, MAD2L1, KRAS, F2RL1, ZNF761, GALNT12, ANXA3, CLDN7, VPS35, INAVA, AP1M2, INPP5F, FABP5, SPRING1, SRI, RP1-4G17.5, MEAK7, OBI1, TPM3P9, ZNF737, MCU,
SKA1, CTSV, RPS9P1, FUNDC1, TYRO3, CLIC1, ABHD11, HMGN4, PSEN1, CORO2A, ZNF432, ZNF826P, OVOL2, PRR13, ARL2BP, SLC7A6, BTG3, RTCA, STARD3NL, ZSCAN32, PKIB, NEU1, HDAC2, B4GALT6, ZNF550,
TRIM37, GDE1, ANKMY2, ASRGL1, RUSC1, PPP2R1A, GRIP1, PAPSS1, PRSS16, NRAS, RAB25, NT5C2, SKP2, PIP4K2C, CALM1, CRISPLD1, FABP5P7, TMEM51, YWHAZ, MEX3C, CTD-2331H12.5, MACIR, ZDHHC20, LL0XNC01-131B10.2, ATXN7L3B,
GFPT1, TMEM164, HMGN1, MED17, LHFPL2, NIPA2, VANGL1, WDR77, SMPDL3B, DUSP12, ZNF137P, ZNF256, MOB3B, CCDC183, S100A14, STAM, KIFBP, TMEM167A, EIF2B2, MAPK1, TRIM6, FDFT1, BMP2, SLC39A10, CIMAP3,
CDK7, GNAI3, EPCAM, ZNF714, NSMAF, NUP37, H2AZ1, SINHCAF, PPP2R3A, PWWP3B, ITLN2, SPART, BAX, SRSF12, ZNF549, HAVCR1, PSPC1, AKIRIN1, ATP5F1A, ZRANB3, FNBP1L, PAK6, CDC42EP2, TMF1, CASK,
GOLM1, NDNF, PLEKHG6, MRPS6, LINGO2, ZNF526, CSNK2A1, HSPA14, CASP3, SAE1, NAA35, APBB1, ZNF615, PLEKHB2, CMTM4, REEP1, ZSCAN12, MED6, TMEM87B, SPINT1, GPR39, RUNDC1, RP11-366M4.14, RHOBTB2, RNF4,
G3BP2, USP46, YTHDF2, ZNF677, NIPSNAP2, GNS, C1orf116, AC025335.1, ZNF486, SPTY2D1, SACK1F, AFP, NSUN7, GPR160, KRT8P46, MARCKSL1, WDR1, TSPAN3, CDK2, C1orf210, ZNF124, RASSF6, ELOVL4, KPNA3, RBM11,
DCUN1D5, ARPC2, CCNJL, SLC9A6, ZNF518B, APLP2, UBE2D2, SUCLA2, MED27, FAM220CP, SUCO, TSPAN13, ZNF792, CCNJ, AMD1, FAR1, GLB1, CSTF2, TRIM17, DUOX1, ERCC8, SLC35F2, C6orf132, STK26, MYO9A,
IGSF1, ZNF154, ACLY, SMARCA5, RP11-255H23.2, PITX2, SLC7A6OS, COPB2, HYCC1, FAM53C, ZNF567, ZNF211, LRRC42, MIER3, PTPN9, ZNF430, TFCP2L1, TMEM165, TMEM87A, ZNF626, IGF2BP3, SMIM10L2B, DDOST, PRDX1, BBS12,
CRYBG2, FHIP1A, P3H2, SLC9A2, TDP2, TPM3, IGSF3, LARP4B, HMGCR, MALL, SMARCAL1, CFL1, MAP3K1, YIPF5, DDX20, EXOSC10, CNOT11, ZUP1, SLC25A36, AC078899.3, ZNF711, ZBED4, FAR2, SERTAD3, BTBD10
